Organism: Homo sapiens
Source: Probes & Drugs

Targets (4):
- VDR (vitamin D receptor): agonist; drug target
- SLC6A2 (solute carrier family 6 member 2): biochemical pActivity 4.54; cellular pActivity 6.0
- AGTR1 (angiotensin II receptor type 1): biochemical pActivity 5.08
- ADORA3 (adenosine A3 receptor): biochemical pActivity 4.92

Compound: ALFACALCIDOL
